# increased response to antigen

Organism: Mus musculus
Source: Mouse Genome Informatics, Mammalian Phenotype annotations of single-gene genotypes

increased immune response after exposure to an antigen

Genes whose perturbation gives this phenotype (4):
- Btn2a2 (butyrophilin, subfamily 2, member A2): Btn2a2<tm1.2Wrth>/Btn2a2<tm1.2Wrth> PMID:26809444
- Ikbkb (inhibitor of kappaB kinase beta): Ikbkb<M1Btlr>/Ikbkb<+>
- Ikzf1 (IKAROS family zinc finger 1): Ikzf1<m1Btlr>/Ikzf1<m1Btlr>
- Pik3cd (phosphatidylinositol-4,5-bisphosphate 3-kinase catalytic subunit delta): Pik3cd<m2Btlr>/Pik3cd<m2Btlr>

Identifier: MP:0020002
Parent terms: is a abnormal response to antigen
